Disease: Rh deficiency syndrome
Species: Homo sapiens
Database: Orphanet rare diseases and associated genes
Description: A rare constitutional hemolytic anemia due to a red cell membrane anomaly characterized by lack or severe reduction of Rh blood group antigens, resulting in increased osmotic fragility of red blood cells and chronic hemolytic anemia of varying severity with stomatocytosis and spherocytosis. Two types of the syndrome arising from independent genetic mechanisms have been distinguished: the regulator type is caused by defects of the Rh associated glycoprotein (encoded by the RHAG gene), while the amorph type is due to mutations at the RH locus itself.
Identifier: ORPHA:71275
Parent terms: is a Hereditary stomatocytosis

Associated genes (3):
- RHAG (Rh associated glycoprotein): disease-causing germline mutation(s), PMID:8563755 PMID:9716608
- RHCE (Rh blood group CcEe antigens): disease-causing germline mutation(s), PMID:9657766 PMID:9657769
- RHD (Rh blood group D antigen): disease-causing germline mutation(s), PMID:9657769
